# retinitis pigmentosa 83

Organism: Rattus norvegicus
Source: Rat Genome Database disease ontology annotations
Evidence codes: ISO sequence orthology

A retinitis pigmentosa characterized by onset of night blindness in the first decade of life, decreased central vision in the second decade of life, and retinal degeneration that has material basis in heterozygous mutation in ARL3 on chromosome 10q24.32.

Genes annotated directly (1):
- Arl3 (ARF like GTPase 3): ISO from OMIM; ISO from ClinVar PMID:25741868

Identifier: DOID:0112140
Synonyms: RP83
Parent terms: is a autosomal dominant disease; is a retinitis pigmentosa
